# regulation of plasma lipoprotein particle levels (GO:0097006)

Organism: Homo sapiens
Source: miEAA, GO Annotations indirect mature

microRNAs (22):
hsa-miR-124-3p, hsa-miR-203a-3p, hsa-miR-218-5p, hsa-miR-2467-5p, hsa-miR-3133, hsa-miR-3188, hsa-miR-320e, hsa-miR-3609, hsa-miR-3664-3p, hsa-miR-3975, hsa-miR-4316, hsa-miR-4476, hsa-miR-4511, hsa-miR-485-5p, hsa-miR-548ah-5p, hsa-miR-548az-5p, hsa-miR-548t-5p, hsa-miR-5582-5p, hsa-miR-605-3p, hsa-miR-6876-5p, hsa-miR-6884-5p, hsa-miR-873-5p
